muscle cell of metathoracic dorsal acute muscle 4
Drosophila melanogaster, Alliance of Genome Resources curated wild-type expression

Any muscle cell (FBbt:00005074) that is part of some metathoracic dorsal acute muscle 4 (FBbt:00058389).

Identifier: FBbt:00000558
Synonyms: muscle cell of metathoracic dorsal internal oblique muscle 2; T3 DA4 cell; T3 dio2 cell
Parent terms: is a metathoracic dorsal acute muscle cell; part of metathoracic dorsal acute muscle 4

Genes expressed here (1):
- kn (knot): (embryonic stage 13, immunohistochemistry) PMID:10068642; (embryonic stage 16, in situ reporter) PMID:10068642
